Term: degenerative disc disease
Species: Homo sapiens
Database: DISEASES (Jensen lab), knowledge channel; confidence from 1 to 5
Description: A bone deterioration disease that has material basis in gradual dehydration and tears located in intervertebral disc.
Identifier: DOID:90
Synonyms: degenerative intervertebral disc; degenerative intervertebral disk; Disc Degeneration; Disc Degradation; Disk Degeneration; Disk Degradation
Parent terms: is a bone deterioration disease

Genes annotated directly: confidence 5, MedlinePlus (13):
COL11A1 CYP27B1 COL9A3 MMP2 COL9A2 THBS2 COL1A1 ACAN MMP9 IL1A CILP ASPN IGF1R
